Organism: Mus musculus
Source: Gene Ontology annotations
Aspect: cellular component
Evidence codes: IBA biological aspect of ancestor; IEA electronic annotation; ISO sequence orthology; ISS sequence or structural similarity; NAS non-traceable author statement

Genes annotated directly (5):
- Ap4b1: part of, NAS PMID:10436028; ISS; IEA; ISO
- Ap4m1: part of, NAS PMID:10436028; ISS; IBA; IEA; 1 more
- Ap4e1: part of, NAS PMID:10436028; IEA; ISS; IBA; 1 more
- Ap4s1: part of, NAS PMID:10436028; ISS; ISO
- Tepsin: part of, ISO

GO term: AP-4 adaptor complex
An AP-type membrane coat adaptor complex that consists of beta4, epsilon, mu4 and sigma4 subunits and is found associated with membranes in the trans-Golgi network; it is not clear whether AP-4 forms clathrin coats in vivo.
Identifier: GO:0030124
Parent terms: is a AP-type membrane coat adaptor complex
